# CD163L1

Organism: Homo sapiens
Source: miEAA, miRTarBase mature

microRNAs (2):
- hsa-miR-218-5p
- hsa-miR-590-5p
